# regulation of ventricular cardiac muscle cell action potential

Organism: Macaca mulatta
Source: Gene Ontology annotations
Aspect: biological process
Evidence codes: IEA electronic annotation

Any process that modulates the frequency, rate or extent of action potential creation, propagation or termination in a ventricular cardiac muscle cell contributing to the regulation of its contraction. This typically occurs via modulation of the activity or expression of voltage-gated ion channels.

Genes annotated directly: involved in, IEA (10):
RYR2, DSP, DLG1, DSG2, TRPM4, CACNA1C, PKP2, DSC2, CTNNA3, JUP

Identifier: GO:0098911
Parent terms: is a regulation of cardiac muscle cell contraction; is a regulation of cardiac muscle cell action potential
Regulates: regulates ventricular cardiac muscle cell action potential
